Phenotype: abnormal chondrocranium morphology
Species: Xenopus tropicalis
Database: Xenbase phenotype annotations
Description: Any unspecified morphological anomaly of the chondrocranium, such as, for example, abnormal shape or colour.
Identifier: XPO:0101681
Synonyms: abnormal morphology of chondrocranium

Genes whose perturbation gives this phenotype (3):
- zmym2 (zinc finger MYM-type containing 2): morpholino injection PMID:32891193
- traf1 (TNF receptor associated factor 1): transgenesis PMID:37043537
- traf7 (TNF receptor associated factor 7): morpholino injection PMID:37043537; CRISPR PMID:37043537
